# avian influenza

Organism: Xenopus tropicalis
Source: Alliance of Genome Resources disease annotations
Evidence codes: IEA electronic annotation

An influenza that results in infection located in respiratory tract of humans, domestic and wild birds, has material basis in Influenza A virus (Alphainfluenzavirus influenzae), which is transmitted by contact with infected poultry. At least five strains of avian influenza A viruses (H5N1, H7N3, H7N2, H7N7 and H9N2) are known to cause human infections. The infection has symptom fever, has symptom cough, has symptom sore throat, has symptom muscle aches, has symptom nausea, has symptom diarrhea, has symptom vomiting, has symptom neurologic changes, has symptom pneumonia, and has symptom acute respiratory distress.

Associated genes (3):
- ace2 (angiotensin converting enzyme 2): implicated via orthology, IEA based on ACE2 (Hsa)
- mx1 (MX dynamin-like GTPase 1): implicated via orthology, IEA based on MX1 (Hsa)
- ptgs2 (prostaglandin-endoperoxide synthase 2): implicated via orthology, IEA based on PTGS2 (Hsa)

Identifier: DOID:4492
Synonyms: Avian Flu; avian influenzas; bird flu; Fowl Plague; influenza in bird; influenza in birds
Parent terms: is a influenza; is a Bird Diseases
